# subcortical band heterotopia

Organism: Homo sapiens
Source: Alliance of Genome Resources disease annotations
Evidence codes: IAGP association of genotype and phenotype; IEA electronic annotation

A congenital nervous system abnormality characterized by migration of neurons to ectopic locations in the brain where the neurons form areas that appear as band-like clusters of white tissue underneath the gray tissue of the cerebral cortex.

Associated genes (3):
- DCX (doublecortin): implicated, IAGP PMID:10369164; IAGP PMID:19050731; IAGP PMID:9618162 | implicated via orthology, IEA based on Dcx (Rno)
- EML1 (EMAP like 1): implicated, IAGP; IAGP PMID:24859200 | implicated via orthology, IEA based on Eml1 (Mmu), Eml1 (Rno)
- WDR75 (WD repeat domain 75): implicated via orthology, IEA based on NAN1 (Sce)

Identifier: DOID:0111169
Synonyms: band heterotopia; band heterotopia of brain; BH; bilateral subcortical heterotopia; DC syndrome; double cortex
Parent terms: is a congenital nervous system abnormality
